Disease: Diamond-Blackfan anemia 6
Species: Caenorhabditis elegans
Database: Alliance of Genome Resources disease annotations
Description: A Diamond-Blackfan anemia that has material basis in heterozygous mutation in the RPL5 gene on chromosome 1p22.1.
Identifier: DOID:0111879
Synonyms: Aase Smith Syndrome 2; Aase-Smith syndrome II; anemia and triphalangeal thumbs; congenital anemia and triphalangeal thumbs; DBA6; hypoplastic anemia-triphalangeal thumbs, Aase-Smith type
Parent terms: is a autosomal dominant disease; is a Diamond-Blackfan anemia
Evidence codes: IEA electronic annotation

Associated genes (1):
- rpl-5 (Large ribosomal subunit protein uL18): implicated via orthology, IEA based on RPL5 (Hsa), Rpl5 (Mmu)
